Organism: Mus musculus (genes given as human orthologs)
Source: Harmonizome dataset Allen Brain Atlas Adult Mouse Brain Tissue Gene Expression Profiles
Set type: tissue
Association: gene-tissue associations by differential expression of gene across tissues
Measurement: gene expression by in situ hybridization

High expression (923):
PODNL1, RXFP1, CNEP1R1, URI1, CRK, CBY3, AFDN, CDC25B, NPM2, BNIP1, CDH20, MYCT1, LACC1, PGAM5, CCDC148, DDX54, ECD, PURB, TMEM247, CPPED1, HSH2D, BMAL2, TRPS1, TBCCD1, NDEL1,
WASHC3, NUDT14, MACO1, SLC35A4, ASGR1, GALNT18, GPKOW, NOTUM, UBE2Q1, TVP23B, CTPS2, CD44, ANXA7, MDFIC, SIGLEC10, ANKRD26, DDX42, VPS26A, UIMC1, CNRIP1, SNX5, ZNF648, BNIP3L, CFAP52, TRIM38,
GTF2H4, A1CF, PRPF39, TMEM44, CD40, ATP10A, HNRNPUL2, USP7, MAPK14, PIM2, UBIAD1, ANKEF1, USP13, EFL1, LACTB, ARL11, DDX51, GNA12, C1orf116, FH, EFR3A, JAG2, RNFT2, TFDP1, PTGES3L,
SENP8, PTCRA, CPE, GPR61, BIRC7, ERICH3, RPH3AL, ENOPH1, ADAM7, SLC25A44, PCLAF, CCDC39, TXNDC15, LLGL2, PRLHR, ZNF366, CTSG, LYSMD4, EEIG1, ABCA6, FOXN2, CD300LB, SAMD4B, MEN1, GORASP1,
MINDY4, NPPC, GMPR2, PRR23A, CD207, ARSB, PXMP2, ILF2, FDXR, PPP1R3B, AKIRIN1, ZNF236, TCEAL5, ARFIP2, MMADHC, DDX10, LRWD1, C8orf34, PTPN6, TEX26, KIFAP3, ACVR1B, ARF1, VSIG8, CTRB2,
AMBRA1, BRD9, GPR21, GRM2, MYO9B, SLC52A2, ADGRG2, LRFN4, MAN2B1, FHIP1B, SYP, SFXN3, YME1L1, SERPINB4, ZC3H11A, KCTD14, LIMA1, PCK2, MSTN, CHEK1, GIMAP4, DHTKD1, QRFPR, PXDN, DNM1L,
ANGPT1, FANCG, SUGCT, XKR5, ZBTB10, PLCH1, HS6ST3, TOPORS, UBL4B, ACTR1B, ATG12, SBDS, TUBA1B, SERPINI1, DNAH5, FERD3L, SRP14, LRRIQ1, PIK3AP1, ACOT1, SRARP, AVPR2, FETUB, GTF3C1, ABCA8,
MAPK8, GALNT2, LRRC2, MAPK7, PDE4A, TRPM8, DDHD2, CDH2, ARB2A, FIMP1, LNX2, DSC3, COBLL1, OCRL, ROS1, TIMM8B, STX11, MTA1, NR4A2, ARFGAP3, TGFBRAP1, DR1, TRIM56, ZBTB40, DUSP4,
YPEL1, KRI1, CDCA2, ZC3H14, PPP1R15B, GRIK3, GABPB2, KLF5, GPCPD1, RSPO2, MPV17, IHH, APH1A, CREB3, DNASE2B, PRKAA2, IL1RAPL2, NUCKS1, BRI3, SPOUT1, CXXC4, RCVRN, CLDN9, PTPRK, LILRB3,
FBF1, APEX1, PODN, ATP5F1D, RNF181, EDAR, L3MBTL3, KIF2A, HIC1, FYB2, WARS1, NEIL3, BMP3, ZNF593, TRIM23, GPD2, ANAPC7, ORC4, RBCK1, CTDP1, BCL2L11, UNC13B, ACP3, CAMK1, RBM14,
CHRD, JAZF1, CNPY3, FLVCR1, SLC17A4, LRRN4, TRPV6, PTEN, BCL9, C6orf141, MED20, FAM149B1, CBLN4, RBM39, SLC30A4, AFG3L2, MRPL55, GPR143, HERC2, UTP14A, HORMAD2, YIPF3, SNX10, RPS19BP1, CEP95,
RBFA, DUSP26, P2RY6, SKIC8, ALDOA, NOAZFP, APBB1IP, OGA, EHHADH, IFT38, ASTL, CENPH, USP10, EXOSC6, SPMIP8, GSK3B, RHBDF1, DPPA2, TAF9, WARS2, ZNF428, PLA2G15, TRPC5, FCMR, TIMM21,
PLXDC2, MAP3K12, GLOD4, MTR, HOXC13, CIT, DIMT1, LETM2, PAWR, GSTM2, LHFPL1, ARID4B, LHX2, HOXC11, CD68, KLHDC2, METRNL, FAM241B, TAS1R1, PCCB, NOL10, FGF2, BBIP1, OS9, TMEM38A,
FAM124A, MACROD2, BRD7, ENTREP2, FKBP2, FSTL3, LYAR, SP7, PTX3, SLC3A2, KRT82, NUAK1, SLC30A1, MCEMP1, CREB3L4, TEX264, NECAB1, WWTR1, ZC3H7B, FTSJ3, OLA1, SRMS, MYH3, INIP, RAB19,
GARIN1B, ERICH6, ADORA1, MAP10, POC1A, HPRT1, HERC4, ADNP2, RPS27A, C5, C17orf58, ENY2, DSC1, PIH1D1, PALM2AKAP2, ADGRA3, OXR1, BCDIN3D, DCBLD2, ZNF280B, PHF1, BTAF1, DCC, SLC34A2, VMO1,
LCN12, CHMP1A, RNF130, DDX25, C16orf90, IP6K3, SLC19A3, TNNT3, MCM7, IL27, NUDCD3, MAMSTR, OAZ3, ADCY8, ENTR1, ATP6V0D2, ANKRD42, ROGDI, POLR3H, ATP5MK, NFATC4, RPL7L1, SVOPL, COA5, TCEAL6,
TSPAN13, KRT24, KIF27, SPTY2D1, DPM2, MYBPC1, DBT, ZMAT2, BOP1, TBC1D19, ARV1, LRRC32, IFT22, GOLM2, SLC4A10, YJU2, UBXN2B, API5, FBXL6, SLC34A3, ATAD1, TMEM121B, CEP55, PLAAT5, ZNF879,
SEC14L2, SNCB, PRICKLE3, CKAP2, ARL2BP, FMO4, PSMA5, FOXF2, USP53, ZC3H18, PURG, PRDM10, PEX11A, TSPYL5, HOXD8, SLC27A5, CD6, FBXO45, ZNF446, MOB1A, USP1, G3BP2, CYB561, FKBP14, SLC8A1,
CPT1C, TNPO3, SPINK5, TBL1X, DSN1, OTUB2, FAM53C, SEC16A, MUCL3, HSPBP1, GTPBP1, TLE4, SYNGR1, CNTNAP3, UBR7, SMAGP, RPL3L, SI, ANKRD44, ALG3, NACC1, FKBP8, SH3TC2, SPATA2L, POLR1H,
TMEM138, POLA2, DENND4A, GAPDHS, PSPH, DHDH, MALSU1, STARD7, STRC, NLN, PPP4R3B, AGER, LUZP2, OGFOD1, ZNF212, LIG4, ECI1, WDR33, ERCC4, KANSL1L, C1QTNF9B, PCIF1, HGF, MTBP, RNF10,
HHIPL2, BCL2L2, ZSWIM8, CCN3, PCDHB14, UTS2R, TMUB2, TBC1D7, ANKZF1, SRPX, SNRNP27, COQ8A, HM13, CAD, TMED9, MED24, PTH2R, USH1C, RIBC2, EPHA5, OFD1, SLC49A4, SOBP, STK40, MFSD2B,
C19orf67, CS, KPNA3, COX20, ZBTB26, MZB1, SEC22A, ADGRA1, ZC3H12A, ITIH1, TFPT, CNNM3, GLIS1, FGR, SCN2A, SLC9A4, EIF2AK4, FSD2, KRT79, TTC21B, ASAP1, RIPOR2, CCN2, DZIP3, CFAP58,
NMUR2, CCDC73, BEND7, NCALD, LRRC8B, C16orf96, CD40LG, DCAF5, RAB10, PARD3B, SPRED3, ASRGL1, ANKRD46, SARS2, OR4C45, CCDC182, LCLAT1, ENDOV, WNT9A, BYSL, C1orf115, TBC1D24, IL2RG, SERPINA7, RASAL1,
INHBE, CSTF3, FAM120A, CCDC169, ENSA, SKIC2, CCNG1, CAV2, ADGRA2, AOC3, CFAP57, VTA1, MRPL40, ARTN, MARCHF4, LDAF1, TWSG1, TOGARAM2, GNPTAB, FNDC3A, DYNLL1, NCKAP1, SOX6, MYOG, RBFOX2,
TPD52, WDR18, RIOX2, CHEK2, CASP3, DPCD, SCYL3, CRACR2B, PTPRG, HOXB3, HAUS2, OSBPL10, DNAAF6, PSMD2, ZC3H4, GID8, RCOR1, ANGPTL7, SLC9A2, MDC1, ZNF319, POFUT4, CALN1, ATG10, FBXO41,
SH3GL2, SH2D1B, AQR, DCAF12, HP1BP3, SLC51B, RADX, EPS8L3, CEP152, SUCNR1, HOOK2, DSG2, TCTN3, TTLL1, RNF185, PSMD3, LOC100130301, SCEL, C1QTNF4, SLAMF1, ZER1, DNAJA1, COLGALT2, GINS3, DIO3,
PPAN, ZNF281, ACVR2A, MAP2K4, DGKK, MSL2, ALG10, ARID4A, MED10, EEF1AKMT1, RAB43, GSTK1, SERP2, SSU72, CALML5, EIF1AX, PGM2, DDOST, SSB, MSC, TMEM68, BIN3, B3GAT1, WDR13, ZHX3,
DDX11, CPSF4, GAL3ST3, YPEL3, CCDC59, TTYH3, ST3GAL5, RRAS, TMEM117, GPR174, ZNF790, G6PC2, PHF10, RNF151, NEIL2, NTSR1, EMC2, CLHC1, ESS2, NAF1, THRA, GDF5, HSPA1L, EFHB, SP6,
FBXL21P, GARIN5A, CCDC174, TBX20, SEC14L3, TM9SF3, EXPH5, TMEM178A, ZNF697, HTR1A, SKIC3, JMJD4, LMBRD2, SRBD1, C2orf69, PRRC2B, RGS3, MTFP1, BAG5, UCHL5, VIPR1, ARHGEF5, CCDC63, EXTL1, IRX6,
RAP1GDS1, SERTM1, DGLUCY, NCEH1, SREBF2, EXD2, ZNF583, CLCA1, ADCY2, MNX1, ABTB1, GABRA5, DPY30, PACS1, VDAC1, ATP5IF1, IDH3A, RAB4B, LINGO1, CCL5, FOXN4, COX6B2, CYRIB, GRPR, CYP8B1,
WWC2, FOXP4, PDCD10, ATP13A1, CIB4, AHRR, TRIB2, NSMCE4A, GSPT1, CLRN3, PHYHIPL, PPP2CA, LEMD3, ZDHHC5, BACH2, SLC17A5, GAB2, SELENOT, DHPS, KEL, GJB4, DYM, CCDC191, MMRN2, TAF7L,
ETS1, CXCR4, MGAM, CMKLR1, CLIC5, MYLK4, STAG1, THAP11, PLPBP, SLC35D3, S100A9, IL6, PCF11, DOK2, PNLIPRP1, ROM1, TBC1D12, CDH10, SMO, AASDH, PLIN2, CCDC22, TMA7, CCDC54, MRPL50,
SLC6A7, CFAP53, SERINC1, ZFP82, NPAS2, HEXA, TRIM33, JAML, SLC1A2, LRRC66, ECSCR, PPP6C, TUB, GALR3, CCDC146, NSG2, C1orf74, CD19, RSPH6A, GYPC, A4GALT, TIPE3, BRPF3, FBRSL1, TARM1,
GOSR1, RXRB, RASEF, GIMAP8, ITPRID1, OLR1, TERF2IP, NT5M, FNDC4, DHRS1, PLXND1, FXYD5, KLHL42, FAM81A, LRRTM1, RAD52, MRPS33, CCNY, RGS7BP, TRAPPC3L, MED17, RNF217, METTL5, GPR162, AZGP1,
YKT6, LTF, GCK, CASP7, CRISPLD1, RPA2, AGBL4, BMP5, SCNN1A, TIMM44, HEBP2, TEX10, ARHGEF39, PCDHGB4, GAB3, TFDP2, DOCK3, NLGN2, SMPD3, COL7A1, CRACR2A, RPL22, RBM26, IRF2BP1, PIBF1,
GATB, EMC4, CDK5R2, ZNF560, TRARG1, TNRC6C, AADAC, EIF3H, CLDN1, TMEM154, TMEM177, WDR1, ANKS3, LYRM9, INHBB, VAMP4, ABHD6, MOAP1, RITA1, CENPT, ATG4C, C4orf33, XCL1, ATP6V1H, USP15,
NME4, CSNK1D, ZNF777, PTBP3, TCAF1, FAM135A, SLC44A3, F7, XKR7, ASF1B, C2CD4C, NUMBL, PRSS38, NTRK3, MICU2, SIK2, MPP2, SLC25A14, RTN1, SIRPA, SFRP4, TRIM71, RAB28

Low expression (664):
HARS2 SLC5A9 CSDC2 RASL11A TRIM9 PABPC4L HAPLN2 GPAT3 NRIP2 MOSMO DCST1 RASSF1 MYOM3 FZD1 GOLGB1 C14orf119 DYNLT2B DHRS7C MARCHF3 PTX4 PLP2 OASL SCN10A RASSF8 OR13G1
FHIP2A DCLRE1B RHOC CTRL TSEN15 NINJ2 DNM2 EXOC6 CCNDBP1 PLD5 COA8 ARL9 SRD5A2 ZNF205 PPP4R1 TSPAN7 FKBP9 MUSK STOML2 RTL3 SFR1 PAPPA2 RBL2 TRNT1 TASP1
MYRF ASB1 SERINC5 ISL1 SCG2 IL40 ANXA1 STON2 IL36B CKAP2L FAM3B MEI4 FBXW10 GLP1R LONP2 FBXO28 NFATC1 ITK UQCRC2 TNFSF13B AP2A1 SCRT2 KIF17 FABP4 DNMT3B
FLT1 TIMP1 CD82 PCBD1 XRCC3 ZNF23 ARRDC5 PTTG1IP ADGRE5 PSMG2 TRPM3 PTGDR2 ELOVL4 NOP10 ALDH1L1 MSI1 CPSF1 CHD7 SNORC CRYBA2 VMP1 ERMP1 FIGN OR1B1 PHACTR3
C11orf65 SPAG7 LINGO4 TNS2 NUDT4 FGF20 RARRES2 PAX2 HOXB4 KCNE3 ASB9 RPL14 DDX52 RAD51D NT5C3A GEMIN6 LOXL4 TXNDC8 LIN7C FCHSD1 OR51T1 ZNF775 UCK2 PIK3CA MED28
RAB3IL1 SUFU CLEC14A CFAP126 PKNOX1 MYH10 MROH7 TTC16 LOC100132146 RIC8B SMG9 EXOC3L2 GNG7 MXD3 TNFSF14 TMBIM1 ZHX1 OR2AG1 ANKRD23 RBM5 RAB13 TRIM50 AVIL UBE2Z H3C8
SCRN2 BMP6 THEM5 PAPLN DYNC1H1 SPTSSA NDUFAF8 TEDDM1 RECQL5 ARHGAP36 KASH5 HELB AUH EPAS1 HAUS1 WBP1 GPX1 CRAMP1 DHRS13 ESCO2 SLC35E1 FAM169A UFC1 MYCBPAP NPHS1
PTAR1 IDH2 MAGEB16 RMP64 DNM3 RTL8C DHDDS MARCHF8 CACNA1C RAD9A ISCU LAMP2 MSANTD3 VWF ZNF276 ZIC3 MCPH1 TCIRG1 TMCO1 ITGAL HADHA ZNF687 LRRC20 DDX17 SALL4
CCL11 COTL1 WDFY4 RAB21 ITM2A SPATA20 DCSTAMP H1-8 AMTN ERG NOG SMARCAL1 RNF216 NFYC GMNN HADHB NEFL CEP63 COL1A1 PEX6 RRM2B CCDC82 ZYG11A SAT1 SLC9A8
TTLL12 DNAAF19 PLEKHG6 OR10C1 PRDM11 TELO2 SLC9A5 APOF CELSR3 SBK3 ARHGEF1 PDGFRB PRDX5 IMPG2 SGMS1 KMT5A CHMP4C NDE1 ZFX TRIAP1 MICALL2 NPC2 VIM ZNF507 ZSCAN12
RP1 ATP1A4 PIAS2 MAVS FAM221B TMEM143 DENND2B GPRC6A PHOX2A TRIM31 GIGYF2 FAM234B PKD1L2 TJP1 IL4I1 RPS26 SMAD9 PNMA3 ODF4 SLC6A2 ODAD1 RAB8A SPARC EIF4G1 FASTKD3
SEC24C RPL19 GADD45B SNX3 TRPM7 SNX14 HABP4 CAB39 SMARCD3 ACYP2 IGDCC3 DDR1 SIGLEC8 GSX1 PENK TMOD1 BRD10 POP7 CLCA2 CSRP2 ATRAID KRCC1 LILRB4 PPP4C PADI2
FANCI MUM1 LTBP3 PHF2 HIF3A SLC38A10 AKR1B10 PCSK6 EPN3 RCAN2 SPESP1 FRS2 SLC27A4 BPNT2 SLC39A2 PLEKHH2 SIN3B DNAJC5B SLC26A3 PFDN5 SLC22A3 BCAN LPIN1 PRCC SLC25A13
TIMM29 PER3 RNF8 CLEC5A EPHA8 SNAPC4 CNIH1 TSR2 TKTL1 FAM221A ASPN FGF8 LINGO3 ORMDL1 UPF1 CYP2S1 GLRA1 ALOX12 LARGE2 CFLAR TUBGCP3 PBXIP1 TROAP KIZ GJB1
SMC6 PCOLCE2 HOXB2 CFH COX4I1 MYO1D ADCYAP1 SLC7A10 HSPA2 NUP93 FXYD4 TMEM39A LRRN2 ZFHX3 RPE65 HDAC8 LMO1 SSRP1 FOXJ1 SGO2 RANBP6 HAND1 SLC39A13 UCK1 SPATA3
ITGB1 IMPDH1 POLR2B RIT1 UBE2O TMX3 KLHL31 TLE3 TIFAB PSEN1 ANKDD1B TRMU KRTDAP RIPK2 TM4SF1 PNP OAS3 ARL3 ARHGAP21 MZT2A TMEM47 VSX1 CACUL1 BBC3 GLB1
CHRNE PITX1 H2BC4 GPR37L1 TNPO1 CEACAM19 HCN3 ADGB BCL2L1 RAB31 THUMPD1 ZBTB39 F11 INPP5A SLC9A1 STK36 AFF4 TSPAN17 HDGF CDK11A ZSCAN29 SRP72 TEX11 RNF113A APOLD1
PLA2G2E PRPSAP2 CCDC47 OSMR ITIH2 CENPO FRYL RRAGD PHEX SVIL VPS9D1 PPP2R1A ZNF579 TMEM45A DYNLT1 FOXL1 PIGP PHACTR4 BEAN1 NAT1 ZFAND2B ADGRF5 SNED1 RMI1 MAP3K8
ARHGAP12 POU4F1 HDAC5 DNAJC11 B3GALT5 PDYN THOC3 BICRA PIK3R4 SLC15A3 NPAS4 MMP15 UGT2A3 FIBP ITGAV SLC15A5 DOCK8 PLIN4 PDHB CRNKL1 IL17A FBXO24 PIGS HOXA5 R3HDML
PDE7B UBE2V1 LCOR ITGB5 RND2 UVSSA CDH5 GML MRPS18C PAX5 HPN PRLR SLC35A3 MCMDC2 CASKIN2 KIF13A TPCN2 RAB11A OR6S1 TSTD2 CMTM8 HTT DSE PRKAB1 CKAP5
GABRG1 ZNF605 E2F6 CCNO PIR CD93 SURF4 DLL1 GARS1 PLCB4 GZMH SLC7A6 TPRG1L VWCE LRCH4 PHB1 MTFR1L REG1B PLCE1 ABCC10 OR6F1 KLHL32 POFUT2 CASQ2 PCGF2
KCNK16 DPP6 VWA5A MST1 CDCP2 DLEC1 KRIT1 SAR1B NHERF2 MXRA8 FSIP2 CYCS ATPSCKMT DDX47 DSP TTC27 UBXN7 WNK1 CFAP95 UPK3BL1 KLK6 TXLNG ZNRF4 GRIP2 ORAI3
MRPS5 ZNF516 DCP1B TMPRSS11A YIPF1 DNMT1 TULP3 PCDHB2 COX19 ZFR CALCRL RFX1 TRIM14 ZNF2 BTBD3 GEM SHOX2 IFT70B ZC4H2 DDX5 SYCP2 YIPF6 INTS9 INO80C MIER2
XPR1 GCLC TCF7L1 ING1 NAV1 ATG2B STAT1 GLI1 KCTD8 ACTR1A GRID2 PRDM16 ALDH9A1 PGLYRP1 TAF4 ZSWIM5 ADAMTS5 CHRNA9 SBNO2 PGK1 CYP1B1 SCAMP1 ATP23 PKN2 MSX2
NUDCD2 PAPPA SLC6A15 TRAPPC11 MTOR METAP1D SCNM1 OR4E2 NFAT5 MYD88 P2RX6 PFKFB3 SKP1 SLAIN1 COL11A2 LIF PARVB DNAH1 CYP2J2 NUP160 RDX NOL4L OR1J1 LENG1 ALX1
ZGPAT CTNNAL1 MDGA1 PLAAT1 SORBS3 CHD4 ANKAR TTC1 TTYH2 PFN3 COLEC12 KPNA7 HACL1 CYP27A1 HADH GTF2I PHLDB1 COPA TARBP2 RBM27 UBAP2 CEP120 DLX2 SRPK3 PALB2
KLF2 SPATA33 TEX36 NOB1 MRPL51 TCP11X2 RGS5 GJB5 SMARCD2 DRAXIN ZCCHC24 ESD IL6ST PSIP1

Gene list: layer 4 of ERCx
